Organism: Homo sapiens
Source: Harmonizome dataset Reactome Pathways 2024
Set type: pathway
Association: protein-pathway associations from curated pathways
Measurement: association by literature curation

Genes (97):
NME4, PUDP, SAMHD1, IMPDH1, AK5, DCTPP1, AK4, HPRT1, TYMP, RRM2, POMP, DTYMK, ENTPD2, UCK2, NUDT1, NUDT16, PNP, NT5E, ENTPD8, NT5C1B, CDA, PFAS, ADK, UCKL1, AK6,
CTPS1, ENTPD6, NUDT15, ATIC, DPYD, ENTPD1, NT5M, NME1, ADSL, IMPDH2, DGUOK, MAPDA, AK8, NME2, GLRX, NT5C1A, TK2, AK1, XDH, DHODH, AGXT2, DUT, GART, NT5C, AMPD2,
DCTD, DNPH1, RRM1, ENTPD5, UPB1, UPP1, RRM2B, UCK1, NME3, AMPD1, TXN, PAICS, CTPS2, CMPK1, APRT, ENTPD3, UMPS, UPP2, AK7, GDA, NUDT13, ITPA, GMPR2, NUDT5, PPAT,
CAD, AK2, DCK, GMPR, ADA, AMPD3, NUDT9, ADSS1, TYMS, ENTPD4, GMPS, GUK1, AK9, TXNRD1, ADPRM, GSR, TK1, NUDT18, NT5C2, DPYS, ADSS2, ENTPD7

Gene set: Metabolism of nucleotides
Link: https://reactome.org/PathwayBrowser/#/R-HSA-15869
